Maple syrup urine disease
Homo sapiens, Enrichr library Rare Diseases AutoRIF ARCHS4 Predictions

Set type: genes associated with a disease
Resource: https://amp.pharm.mssm.edu/geneshot/

Genes (200):
C6, HSD17B6, C8A, GJB1, PLGLB2, AMBP, EPHX1, GC, C4B, F5, ITIH3, CFH, SERPINA4, KNG1, F7, SAA4, ABCG5, UROC1, CYP2E1, SLC2A2, MAOB, CYP8B1, FGB, PCK2, ADH1A,
C3P1, ADH1B, CFHR2, SERPINF2, MTND4P20, RP4-608O15.3, SERPINA11, CYP2B6, ACOT12, APOC4-APOC2, DPYS, FGL1, CFI, C4BPA, CPB2, CYP2D6, CFHR4, ADH4, APOA5, RP11-35N6.6, SLC28A1, TAT, C4A, AKR1C4, BHMT,
EHHADH, UGT1A9, MBL2, PAH, ALB, SERPINC1, SLC22A7, GBP7, ADH1C, CYP2C9, BAAT, SLC25A18, GLYCTK, SERPINA1, ASL, ANG, SERPINA10, CYP4A22, ITIH2, UGT1A3, AOX1, ANGPTL3, APOC3, GLUD1, PON1,
HPR, F2, SHMT1, APOF, ACSM5, SLC22A1, ORM2, TF, HAO2, FTCD, HPD, PROC, F11, HAO1, PLG, SEC16B, CFHR1, ARG1, C3, APCS, C2, AMDHD1, HGFAC, ABCB11, ALDH4A1,
GATM, PGLYRP2, AADAC, TFR2, AGXT, A1CF, SERPINA7, RP5-966M1.6, CFB, SLC25A47, KLKB1, C2orf72, ASGR1, UGT2B4, ACSM2B, PIPOX, SULT2A1, F9, SLCO1B1, ABCG8, UGT1A4, ASGR2, SLC10A1, FGA, ABCB4,
GCKR, ACSM2A, UGT2B10, UGT2B15, CYP4A11, HGD, CPN1, BHMT2, FMO3, UGT2B7, DMGDH, SARDH, C8B, AGT, FMO5, POR, FGG, GLYATL1, GNMT, MAT1A, SLC39A14, MASP2, F12, OGDHL, CERS2,
ORM1, A1BG, SLC22A10, PC, AFM, APOH, GYS2, TDO2, RBP4, HRG, MST1P2, HPX, G6PC1, LPA, CYP2A6, SDS, APOC2, HABP2, APOC1, SERPIND1, ITIH4, RGN, LDHD, GLYAT, ADH6,
OTC, INHBC, VTN, HPN, ACOX2, RBP5, C5, CFHR3, C9, PRODH2, NR1I2, PCSK6, ALDH1L1, HP, FCN2, ITIH1, MST1, CYP4F2, CYP2C8, MLXIPL, SLC38A3, TMPRSS6, CFHR5, AGXT2, F13B
